Gene list: docking
Species: Homo sapiens
Database: Harmonizome dataset Phosphosite Textmining Biological Term Annotations
Set type: biological term
Association: protein-biological term associations by occurrence of biological term in abstracts of publications describing phosphosite on protein
Measurement: association by text-mining

Genes (218):
IRS1, RPTOR, IL6ST, NGEF, PRKCA, AKT1, LBR, FLT3, SPRY2, NEDD9, DAB1, TP53, CSNK2A1, CASP9, BLVRA, CDKN1B, YBX1, BIRC5, CTNNA1, GSK3B, PXN, CAMK2A, RARA, CYTH1, FGFR2,
FBXO4, LRP6, FOXO3, CEBPA, PITPNM1, MDM2, PCYT1A, BCL2L11, EPS15, AGTR1, MET, CENPA, PDGFRB, ZAP70, RET, DAPK1, ITPR1, SLC12A3, BCR, STAT5A, MST1R, PTPRR, NTRK2, IFNAR1, CDC25C,
SGK1, BUB1, ELK1, STAT5B, SYK, DOK7, MYB, IL2RB, CD247, COX4I1, LCP1, ESR1, SREBF1, IL1R1, TERF1, NTRK1, PRKACA, MAPK1, AXL, FRS2, TGFBR2, TIAM1, GJA1, STX1A, NR4A2,
KIT, STXBP2, RPS6KA6, PLXNB1, SLC12A2, SH2D2A, ELK3, IRS2, PTK2B, RPS6KA3, SIAH2, PGR, DUSP1, H3C1, DVL2, IER3, NTRK3, CREB1, CAV2, ACP1, PREX1, PRKCZ, YES1, HBP1, SH3BP5,
FLT4, RELA, MEX3B, HCLS1, GAB1, CD300LB, CDC25A, ETV6, LPCAT1, PTK2, PPP2R5D, EIF4E, MAPK7, DYNLL1, TEK, STXBP1, MAP2K1, PTPN11, CTNNB1, CAPN2, VAMP2, CTTN, ATF4, CD19, ITGB4,
EPHA3, LY6G6F, SNAP23, STAT1, ITGB2, SRC, APP, WNK1, JUND, TOB1, STK39, JAK2, SATB1, ETS1, PDE4D, JAK3, SHC1, KCND2, DCC, DUSP16, DOK1, SORBS3, CAV1, TCF3, IL4R,
GUCY1B1, PPARG, ARHGAP31, LILRB2, MAPK3, PRC1, IFNGR1, HDAC5, INSR, LCK, NFKB2, CRK, EZH2, PLD2, POLDIP3, BLNK, TTK, SIGLEC10, NOLC1, MITF, JDP2, GAB2, CDCA5, CYTH3, NFATC3,
OXSR1, PKM, MPL, CDC20, PTPN6, MAPK14, THRB, NFKB1, PKN2, RPS6KA1, VCL, MAG, MUC1, EGFR, DNM1, DOK2, PDGFRA, LAT, HDAC4, CYTH2, NFE2L2, RACGAP1, CSF1R, EPOR, H2AX,
BCAR1, STAT3, ERBB2, KAT7, ATM, IFNAR2, CTNND1, USO1, SHC3, MTOR, CD300LF, RPS6KA4, CD33, ITGB3, FOS, AHCYL1, DDR1, TRIP6
